# glial cell projection elongation

Organism: Sus scrofa
Source: Gene Ontology annotations
Aspect: biological process
Evidence codes: IBA biological aspect of ancestor; IEA electronic annotation

The process of creating an elongation or projection from a glial cell.

Genes annotated directly (2):
- CSPG5 (chondroitin sulfate proteoglycan 5): involved in, IBA
- MDK (midkine): involved in, IEA

Identifier: GO:0106091
Parent terms: is a cell projection morphogenesis; part of glial cell development
